Set: Hypohidrotic ectodermal dysplasia
Species: Homo sapiens
Database: Enrichr library Rare Diseases AutoRIF Gene Lists
Set type: genes associated with a disease
Resource: https://amp.pharm.mssm.edu/geneshot/

Genes (107):
PAX9 KY PGK1 TP63 PKP1 FGF7 CD27 PALM BMP4 TLR9 LEF1 CXCL11 HMGB1 FAS TNFRSF19 PITX2 EGFR CPA3 FGF10 RELB CAST NECTIN1 WNT10A AWAT2 MSC
RIPK4 SCNN1G MUC5AC UNG TAB1 TNFRSF13B LRP6 TAB2 EDA2R WNT10B SH2D1A CHUK VEGFA KRT5 IKBKG MECP2 IRAK4 AICDA GEM DKK4 FGF8 MSX1 IRF6 REN BIRC2
SRY TRAF6 KRT10 CD40 DBT IKBKB CCL2 IL21R KRT1 IRS1 MTM1 TNFRSF1A EDA PTCH1 MYC EDAR CXCR3 TLR2 SMAD1 C3 RIPK1 GCA FOXI3 CA1 ICOS
CFTR SCNN1B CXCL10 AXIN2 KDF1 IKBKE SOSTDC1 MPG UBE2D3 EDARADD ABO FURIN IRAK2 PKM POLE LGR4 TNF TRADD BTK ARC MUC5B SHH CA3 COIL IL1B
PTCH2 FGFR2 LTB PGD CD4 NFKBIA EGF
